Gene list: Mesangial Cell Dysfunction in Glomerulonephritis
Species: Homo sapiens
Database: Enrichr library Elsevier Pathway Collection
Set type: genes taking part in a curated pathway
Resource: http://www.transgene.ru/disease-pathways/

Genes (41):
AGT AGTR1 CREB1 DAXX FN1 FOS GNA11 GNAQ GRB2 IL6 JUN MAP2K1 MAP2K2 MAP2K3 MAP2K4 MAP2K6 MAP3K1 MAP3K5 MAPK1 MAPK14 MAPK3 MAPKAPK2 MAPKAPK3 MMP12 MMP2
MMP3 MMP9 MYC PRKCD PTK2B SHC1 SMAD2 SMAD3 SMAD4 SOS1 SP1 SRC TGFB1 TGFBR1 TGFBR2 TNF
